Organism: Mus musculus
Source: Gene Ontology annotations
Aspect: cellular component
Evidence codes: IBA biological aspect of ancestor; IEA electronic annotation; ISO sequence orthology; ISS sequence or structural similarity; NAS non-traceable author statement

Genes annotated directly (11):
- Akap5 (A kinase anchor protein 5): part of, NAS PMID:15757646
- Ankrd28 (ankyrin repeat domain 28): part of, IEA; ISO
- Ppp2ca (protein phosphatase 2 (formerly 2A), catalytic subunit, alpha isoform): part of, IEA; ISO
- Ppp2r1a (protein phosphatase 2, regulatory subunit A, alpha): part of, ISO
- Ppp2r2a (protein phosphatase 2, regulatory subunit B, alpha): part of, IEA; ISO
- Ppp3ca (protein phosphatase 3, catalytic subunit, alpha isoform): part of, NAS PMID:15757646
- Ppp3cb (protein phosphatase 3, catalytic subunit, beta isoform): part of, NAS PMID:15757646
- Ppp3cc (protein phosphatase 3, catalytic subunit, gamma isoform): part of, NAS PMID:15757646
- Ppp3r1 (protein phosphatase 3, regulatory subunit B, alpha isoform (calcineurin B, type I)): part of, NAS PMID:15757646
- Ppp3r2 (protein phosphatase 3, regulatory subunit B, alpha isoform (calcineurin B, type II)): part of, NAS PMID:15757646
- Ppp4r4 (protein phosphatase 4, regulatory subunit 4): part of, ISS; IBA; IEA; ISO

Further genes annotated to more specific terms (47):
Cnep1r1, Ctdnep1, Hras, Ier5, Itpr1, Kras, Mras, Nck1, Nkd1, Ppp1ca, Ppp1cb, Ppp1cc, Ppp1r10, Ppp1r12a, Ppp1r15a, Ppp1r15b, Ppp1r3a, Ppp1r3b, Ppp1r3c, Ppp1r3d, Ppp1r3e, Ppp1r3f, Ppp1r3g, Ppp2cb, Ppp2r1b,
Ppp2r2b, Ppp2r2c, Ppp2r2d, Ppp2r3a, Ppp2r3d, Ppp2r5a, Ppp2r5b, Ppp2r5c, Ppp2r5d, Ppp2r5e, Ppp4c, Ppp4r1, Ppp4r2, Ppp4r3a, Ppp4r3b, Ppp4r3c1, Ppp4r3c2, Prr3, Ptpa, Shoc2, Tox4, Wdr82

GO term: protein serine/threonine phosphatase complex
A complex, normally consisting of a catalytic and a regulatory subunit, which catalyzes the removal of a phosphate group from a serine or threonine residue of a protein.
Identifier: GO:0008287
Parent terms: is a phosphatase complex
Child terms with annotated genes: protein phosphatase type 2A complex (18); protein phosphatase type 1 complex (22); calcineurin complex (6); protein phosphatase 4 complex (7); Nem1-Spo7 phosphatase complex (2)
